Organism: Mus musculus
Source: miEAA, GO Annotations indirect mature

microRNAs (4):
- mmu-miR-717
- mmu-miR-329-3p
- mmu-miR-3097-3p
- mmu-miR-362-3p

microRNA set: tertiary granule membrane (GO:0070821)
